mitochondrial fragmentation involved in apoptotic process
Homo sapiens, Gene Ontology annotations

The change in the morphology of the mitochondria in an apoptotic cell from a highly branched network to a fragmented vesicular form.

Identifier: GO:0043653
Parent terms: is a apoptotic mitochondrial changes
Aspect: biological process
Evidence codes: IBA biological aspect of ancestor; IDA direct assay; IEA electronic annotation; IMP mutant phenotype; ISS sequence or structural similarity

Genes annotated directly (12):
- BNIP3 (BCL2 interacting protein 3): involved in, IDA PMID:20436456; IBA
- DNM1L (dynamin 1L): involved in, IMP PMID:12499352; IBA; IEA
- BAX (BCL2 associated X, apoptosis regulator): involved in, IDA PMID:12499352
- FIS1 (fission, mitochondrial 1): involved in, IEA
- CCAR2 (cell cycle and apoptosis regulator 2): involved in, IDA PMID:15824730
- ATG3 (autophagy related 3): involved in, ISS; IEA
- VPS35 (VPS35 retromer complex component): involved in, IMP (occurs in substantia nigra; occurs in neuron) PMID:26618722
- PRKN (parkin RBR E3 ubiquitin protein ligase): involved in, IEA
- NPTX1 (neuronal pentraxin 1): involved in, IEA
- BNIP3L (BCL2 interacting protein 3 like): involved in, IBA
- ERBB4 (erb-b2 receptor tyrosine kinase 4): involved in, IMP PMID:16778220
- PTPMT1 (protein tyrosine phosphatase mitochondrial 1): involved in, IMP PMID:39279645
